SDK2 (Homo sapiens): relations recorded in MSigDB transcription factor motif sets

SDK2 has its expression controlled by FOXA1; FOXC1; FOXJ1; FOXO1; FOXO4; MEIS1; TLX2; ZEB1.